Gene list: phosphatidylinositol 3-kinase complex, class IB
Species: Homo sapiens
Database: Harmonizome dataset GO Cellular Component Annotations 2025
Description: A class I phosphatidylinositol 3-kinase complex that possesses 1-phosphatidylinositol-4-phosphate 3-kinase activity; comprises a catalytic class IB phosphoinositide 3-kinase (PI3K) subunit and an associated regulatory subunit that is larger than, and unrelated to, the p85 proteins present in class IA complexes. Class IB PI3Ks are stimulated by G-proteins and do not interact with the SH2-domain containing adaptors that bind to Class IA PI3Ks. (Gene Ontology, GO_0005944)
Link: http://amigo.geneontology.org/amigo/term/GO:0005944
Set type: cellular component
Association: gene-cellular component associations from curated gene annotations
Measurement: association by literature curation

Genes (4):
PIK3CG, PIK3R5, PIK3CA, PIK3R6
